# GUCUGUA

Organism: Rattus norvegicus
Source: miEAA, miRBase Seed family mature

microRNAs (1):
rno-miR-6322
